microRNA set: tRNA m6t6A37 methyltransferase activity (GO:0089715)
Species: Homo sapiens
Database: miEAA, GO Annotations indirect mature

microRNAs (77):
- hsa-let-7a-5p
- hsa-let-7b-5p
- hsa-let-7c-5p
- hsa-let-7d-5p
- hsa-let-7e-5p
- hsa-let-7f-5p
- hsa-let-7g-5p
- hsa-let-7i-5p
- hsa-miR-1273h-5p
- hsa-miR-1276
- hsa-miR-1277-5p
- hsa-miR-134-5p
- hsa-miR-149-3p
- hsa-miR-16-1-3p
- hsa-miR-1827
- hsa-miR-190a-3p
- hsa-miR-1910-3p
- hsa-miR-197-3p
- hsa-miR-296-3p
- hsa-miR-30b-3p
- hsa-miR-3118
- hsa-miR-3164
- hsa-miR-3187-3p
- hsa-miR-3192-5p
- hsa-miR-3612
- hsa-miR-3689a-3p
- hsa-miR-3689b-3p
- hsa-miR-3689c
- hsa-miR-3929
- hsa-miR-4432
- hsa-miR-4435
- hsa-miR-4458
- hsa-miR-4478
- hsa-miR-4486
- hsa-miR-4500
- hsa-miR-451b
- hsa-miR-4537
- hsa-miR-455-3p
- hsa-miR-4649-5p
- hsa-miR-4696
- hsa-miR-4701-5p
- hsa-miR-4716-5p
- hsa-miR-4728-5p
- hsa-miR-4755-3p
- hsa-miR-4756-3p
- hsa-miR-4781-3p
- hsa-miR-490-3p
- hsa-miR-5011-5p
- hsa-miR-508-5p
- hsa-miR-511-3p
- hsa-miR-5186
- hsa-miR-548s
- hsa-miR-5580-3p
- hsa-miR-562
- hsa-miR-588
- hsa-miR-650
- hsa-miR-6511a-5p
- hsa-miR-6512-3p
- hsa-miR-6516-5p
- hsa-miR-661
- hsa-miR-6720-5p
- hsa-miR-6729-5p
- hsa-miR-6779-5p
- hsa-miR-6780a-5p
- hsa-miR-6785-5p
- hsa-miR-6799-5p
- hsa-miR-6818-5p
- hsa-miR-6820-3p
- hsa-miR-6849-3p
- hsa-miR-6867-5p
- hsa-miR-6883-5p
- hsa-miR-7106-5p
- hsa-miR-766-3p
- hsa-miR-7703
- hsa-miR-7851-3p
- hsa-miR-939-3p
- hsa-miR-98-5p
